Organism: Homo sapiens
Source: Enrichr library Orphanet Augmented 2021
Set type: genes associated with a disease
Resource: http://www.orphadata.org/

Genes (102):
- TMF1 (TATA element modulatory factor 1)
- ZFX (zinc finger protein X-linked)
- POLK (DNA polymerase kappa)
- MYO9A (myosin IXA)
- CARF (calcium responsive transcription factor)
- AL356053
- SOS2 (SOS Ras/Rho guanine nucleotide exchange factor 2)
- DNAJB14 (DnaJ heat shock protein family (Hsp40) member B14)
- ZBTB38 (zinc finger and BTB domain containing 38)
- PCMTD1 (protein-L-isoaspartate (D-aspartate) O-methyltransferase domain containing 1)
- LYST (lysosomal trafficking regulator)
- CCSER2 (coiled-coil serine rich protein 2)
- CHD9 (chromodomain helicase DNA binding protein 9)
- ZNF148 (zinc finger protein 148)
- WDR7 (WD repeat domain 7)
- ERBIN (erbb2 interacting protein)
- RICTOR (RPTOR independent companion of MTOR complex 2)
- KLHL28 (kelch like family member 28)
- KLHL24 (kelch like family member 24)
- KIFAP3 (kinesin associated protein 3)
- PPP1CB (protein phosphatase 1 catalytic subunit beta)
- NEK7 (NIMA related kinase 7)
- DPP8 (dipeptidyl peptidase 8)
- MAP3K2 (mitogen-activated protein kinase kinase kinase 2)
- JAK2 (Janus kinase 2)
- PRKAR1A (protein kinase cAMP-dependent type I regulatory subunit alpha)
- ZBTB41 (zinc finger and BTB domain containing 41)
- FNDC3A (fibronectin type III domain containing 3A)
- RALGAPA1 (Ral GTPase activating protein catalytic subunit alpha 1)
- UBR1 (ubiquitin protein ligase E3 component n-recognin 1)
- ZNF25 (zinc finger protein 25)
- CPEB4 (cytoplasmic polyadenylation element binding protein 4)
- ABCA5 (ATP binding cassette subfamily A member 5)
- LNPEP (leucyl and cystinyl aminopeptidase)
- SENP7 (SUMO specific peptidase 7)
- ZBTB20 (zinc finger and BTB domain containing 20)
- PRKAA1 (protein kinase AMP-activated catalytic subunit alpha 1)
- TMX4 (thioredoxin related transmembrane protein 4)
- UBL3 (ubiquitin like 3)
- ATRX (ATRX chromatin remodeler)
- CREBRF (CREB3 regulatory factor)
- AK9 (adenylate kinase 9)
- BLTP1 (bridge-like lipid transfer protein family member 1)
- CDK17 (cyclin dependent kinase 17)
- OXR1 (oxidation resistance 1)
- RC3H2 (ring finger and CCCH-type domains 2)
- DENND4A (DENN domain containing 4A)
- PRKACB (protein kinase cAMP-activated catalytic subunit beta)
- SERINC1 (serine incorporator 1)
- ATF2 (activating transcription factor 2)
- TRIM23 (tripartite motif containing 23)
- VPS13C (vacuolar protein sorting 13 homolog C)
- MTMR6 (myotubularin related protein 6)
- SYNE1 (spectrin repeat containing nuclear envelope protein 1)
- HIPK3 (homeodomain interacting protein kinase 3)
- KLHDC1 (kelch domain containing 1)
- TRAK2 (trafficking kinesin protein 2)
- FBXL3 (F-box and leucine rich repeat protein 3)
- STAM2 (signal transducing adaptor molecule 2)
- IL6ST (interleukin 6 cytokine family signal transducer)
- FBXL17 (F-box and leucine rich repeat protein 17)
- CLIP4 (CAP-Gly domain containing linker protein family member 4)
- CPLANE1 (ciliogenesis and planar polarity effector complex subunit 1)
- PHF20L1 (PHD finger protein 20 like 1)
- RFX3 (regulatory factor X3)
- USP47 (ubiquitin specific peptidase 47)
- SHOC2 (SHOC2 leucine rich repeat scaffold protein)
- SNX13 (sorting nexin 13)
- TET2 (tet methylcytosine dioxygenase 2)
- KAT2B (lysine acetyltransferase 2B)
- HCFC2 (host cell factor C2)
- SECISBP2L (SECIS binding protein 2 like)
- PDE7B (phosphodiesterase 7B)
- MAN1A2 (mannosidase alpha class 1A member 2)
- CCPG1 (cell cycle progression 1)
- PIK3C3 (phosphatidylinositol 3-kinase catalytic subunit type 3)
- PJA2 (praja ring finger ubiquitin ligase 2)
- APC (APC regulator of Wnt signaling pathway)
- GOLM2 (golgi membrane protein 2)
- TTC33 (tetratricopeptide repeat domain 33)
- RNF19A (ring finger protein 19A, RBR E3 ubiquitin protein ligase)
- XRN1 (5'-3' exoribonuclease 1)
- PDE4D (phosphodiesterase 4D)
- FAM13B (family with sequence similarity 13 member B)
- ATE1 (arginyltransferase 1)
- EPS15 (epidermal growth factor receptor pathway substrate 15)
- BRD10 (bromodomain containing 10)
- RB1CC1 (RB1 inducible coiled-coil 1)
- MIGA1 (mitoguardin 1)
- PIK3CA (phosphatidylinositol-4,5-bisphosphate 3-kinase catalytic subunit alpha)
- MBNL2 (muscleblind like splicing regulator 2)
- B3GALT2 (beta-1,3-galactosyltransferase 2)
- ZMYND11 (zinc finger MYND-type containing 11)
- NCOA2 (nuclear receptor coactivator 2)
- TMEM106B (transmembrane protein 106B)
- KIDINS220 (kinase D interacting substrate 220)
- ATXN1 (ataxin 1)
- DENND4C (DENN domain containing 4C)
- CASD1 (CAS1 domain sialic acid O acetyltransferase 1)
- ARB2A (ARB2 cotranscriptional regulator A)
- TOGARAM1 (TOG array regulator of axonemal microtubules 1)
- CSGALNACT1 (chondroitin sulfate N-acetylgalactosaminyltransferase 1)

Gene list: Acrodysostosis ORPHA:950
